# ammonium transmembrane transport

Organism: Homo sapiens
Source: Harmonizome dataset GO Biological Process Annotations 2023
Set type: biological process
Association: gene-biological process associations from curated gene annotations
Measurement: association by literature curation

The directed movement of ammonium across a membrane by means of some agent such as a transporter or pore. Ammonium is the cation NH4+. (Gene Ontology, GO_0072488)

Genes (11):
SLC12A4 SLC12A7 RHCG AQP1 SLC12A6 RHCE RHAG RHBG RHD SLC12A2 AQP8

Link: http://amigo.geneontology.org/amigo/term/GO_0072488
